# regulation of tRNA methylation

Organism: Bos taurus
Source: Gene Ontology annotations
Aspect: biological process
Evidence codes: IEA electronic annotation

Any process that modulates the frequency, rate or extent of the chemical reactions and pathways involving tRNA methylation.

Genes annotated directly (1):
- AKT1 (AKT serine/threonine kinase 1): involved in, IEA

Identifier: GO:0110002
Parent terms: is a regulation of tRNA processing
Regulates: regulates tRNA methylation
